tbx6 (T-box transcription factor 6)
Danio rerio, TFLink, small- and large-scale evidence

Targets (14):
ptch1, mespbb, atf5a, rbpja, npm1a, ripply1, spink4, cpn1, rab8a, plekhn1, greb1l, nkain4, ctnnb1, anp32a
